Organism: Homo sapiens
Source: ChEA3 tissue library, other lower GI
Content: genes co-expressed with the factor in samples of this tissue

Co-expressed genes (300):
MYCT1 NBN ADGRL4 CYYR1 FAM124B ETS1 SEPTIN7 AGPS LRRC70 RANBP6 WSB1 PAN3 PCMTD2 GOLGA8N SRSF1 GIMAP4 SFPQ HNRNPK DCAF12L1 THOC1 FUBP1 XPO1 DYNC1LI2 HHEX RBBP4
CYP7B1 GOLGA8J SRSF3 ZDHHC17 OGA YWHAZ PROX2 EMCN TMEM123 GPCPD1 CDC7 CREBZF NUP54 RAD21 BCLAF1 GPR27 INTS2 MYEF2 RBAK ZNF700 ZSCAN29 TM4SF18 HP1BP3 CSGALNACT1 ZNF24
NAA30 FLI1 LEMD3 INTS6L TCAIM FMR1 PPP4R3A MIS12 HSP90B1 FNBP1L DDX6 HMGN1 DNAJB4 B3GALNT1 RAP2A DHX15 SET POLI NUP50 TTC14 DDX3X SF3B1 CMTM6 KLHL4 SYNCRIP
SLC19A2 SPCS3 SRSF10 CH17-258A22.4 AGTPBP1 G3BP1 IPO7 ELAPOR2 ZNF117 HNRNPU NUFIP2 FAM76B C2CD5 RP11-488L18.4 CLK1 MTX3 NHLRC3 CD200R1 ZNF655 ZBTB26 ARPP19 ZNF654 PAIP1 TRAF5 CALM2
ACTR2 FBXO11 ZNF33A KBTBD2 DDX17 ETNK1 AZIN1 BBS10 PRKAR1A BNIP2 CD46 SCFD1 SRP9 SRSF6 PURB SMARCAD1 CBFB ZNF92 SAR1A PPP4R3B HNRNPA3 STT3B SLC68A2P TMED10 TIA1
AGO4 USP1 TOMM70 ZBTB1 USP12 TBC1D9 DZIP3 ZFP2 RAD23B PABIR2 AP1S2 CGGBP1 OTUD4 TFAM SCOC GOLT1B GPBP1 CNOT8 ARHGEF6 PLK4 ZNF300 SLC25A36 STK38L MBTD1 HFM1
ZFAND5 UBA6 BZW1 IL33 GIMAP8 DMTF1 C9orf72 DPY19L3 CADPS2 KCNA2 ZNF770 TMEM167A ZNF146 OTUD1 PHF10 SMAD4 FASTKD2 FAM20B RFX3 FBXL3 TAS2R20 GXYLT1 NAPB NRAS ZFP62
MARCHF7 THAP12 ZNF25 RCBTB2 OGT PPWD1 GSAP PTPN12 RABGGTB CCNJ DORIP1 CDC50A TARBP1 EIF1AX RNF139 EDEM3 ZNF300P1 BMI1 DSCC1 SLC35A1 IQCB1 WDR36 RASA2 YAP1 CASD1
SDCBP SMIM13 NDFIP1 HECTD2 PCMTD1 CDC42 SLC25A40 ETAA1 PAFAH1B1 HERC2P9 HS2ST1 AFF2 ZC3H11A DCK ZNF614 CCNT1 TMEM168 TOP2B AIRE ZRANB2 FGFR1OP2 PTBP2 STAG2 ZNF83 LNPEP
FBXO3 BIRC2 NUDT21 TASOR PDCD6IP ARFIP1 CDV3 TIAL1 UBA5 AC008914.1 PITPNB DNAJC25-GNG10 CLDN12 GABPA SMARCA5 ARMCX3 C1GALT1C1L PJA2 GTF2A1 CPSF6 HAT1 SERP1 TBC1D4 ETV3 TEK
CBR4 ZNF354C ZNF711 SPAG9 PTPN11 EVI2B GPR34 MATR3 MFN1 FAR1 ZNF84 DLD CCNT2 DDHD2 DENR MICU2 IMPACT ABCE1 TRAPPC13 GPD2 PTBP3 ZBTB44 WDR26 PPP1CB HNRNPLL
KTN1 MYSM1 AGL APPL1 ALG6 BCL2 TRIM60P18 PPP4R2 TRIM23 SYPL1 LONRF1 INSIG2 FAM8A1 CMAHP MSANTD2 FMNL2 DEK KLHL2 CHUK TBC1D12 MFSD1 YOD1 ELMOD2 ZNF182 SNX14

Transcription factor: ERG (ETS transcription factor ERG)
